# J82

Organism: Homo sapiens
Source: Harmonizome dataset CCLE Cell Line Gene Mutation Profiles
Set type: cell line
Association: gene-cell line associations by mutation of gene in cell line
Measurement: gene mutation by hybrid capture sequencing

Genes (91):
- AAK1 (AP2 associated kinase 1)
- ACACA (acetyl-CoA carboxylase alpha)
- ACVRL1 (activin A receptor like type 1)
- ADAM17 (ADAM metallopeptidase domain 17)
- ADAMTS20 (ADAM metallopeptidase with thrombospondin type 1 motif 20)
- ADGRB3 (adhesion G protein-coupled receptor B3)
- ADGRG4 (adhesion G protein-coupled receptor G4)
- AKAP12 (A-kinase anchoring protein 12)
- AKAP9 (A-kinase anchoring protein 9)
- APC (APC regulator of Wnt signaling pathway)
- AURKC (aurora kinase C)
- BCR (BCR activator of RhoGEF and GTPase)
- CACNB2 (calcium voltage-gated channel auxiliary subunit beta 2)
- CCR5 (C-C motif chemokine receptor 5)
- CDK10 (cyclin dependent kinase 10)
- CDK14 (cyclin dependent kinase 14)
- CEP43 (centrosomal protein 43)
- CHD1 (chromodomain helicase DNA binding protein 1)
- CHD9 (chromodomain helicase DNA binding protein 9)
- CLTCL1 (clathrin heavy chain like 1)
- COL18A1 (collagen type XVIII alpha 1 chain)
- COQ8A (coenzyme Q8A)
- CSMD3 (CUB and Sushi multiple domains 3)
- DACH1 (dachshund family transcription factor 1)
- DST (dystonin)
- EDN1 (endothelin 1)
- EIF4B (eukaryotic translation initiation factor 4B)
- EIF4E (eukaryotic translation initiation factor 4E)
- EPHA6 (EPH receptor A6)
- ERBB4 (erb-b2 receptor tyrosine kinase 4)
- ETV1 (ETS variant transcription factor 1)
- FGFR3 (fibroblast growth factor receptor 3)
- FLI1 (Fli-1 proto-oncogene, ETS transcription factor)
- FLT1 (fms related receptor tyrosine kinase 1)
- FLT4 (fms related receptor tyrosine kinase 4)
- FN1 (fibronectin 1)
- FZD1 (frizzled class receptor 1)
- GLI1 (GLI family zinc finger 1)
- GRIA3 (glutamate ionotropic receptor AMPA type subunit 3)
- GUCY2C (guanylate cyclase 2C)
- HNF1A (HNF1 homeobox A)
- HSPB1 (heat shock protein family B (small) member 1)
- IKBKB (inhibitor of nuclear factor kappa B kinase subunit beta)
- ILK (integrin linked kinase)
- ITPR2 (inositol 1,4,5-trisphosphate receptor type 2)
- KDM6A (lysine demethylase 6A)
- KMT2C (lysine methyltransferase 2C)
- LRRK2 (leucine rich repeat kinase 2)
- MAML3 (mastermind like transcriptional coactivator 3)
- MAP3K1 (mitogen-activated protein kinase kinase kinase 1)
- MAP3K14 (mitogen-activated protein kinase kinase kinase 14)
- MAP3K19 (mitogen-activated protein kinase kinase kinase 19)
- MAPK14 (mitogen-activated protein kinase 14)
- MAPKAPK3 (MAPK activated protein kinase 3)
- MAPKBP1 (mitogen-activated protein kinase binding protein 1)
- MED13L (mediator complex subunit 13L)
- MIEN1 (migration and invasion enhancer 1)
- MTOR (mechanistic target of rapamycin kinase)
- NCAM1 (neural cell adhesion molecule 1)
- NCOA3 (nuclear receptor coactivator 3)
- NEK3 (NIMA related kinase 3)
- NFIA (nuclear factor I A)
- NOS3 (nitric oxide synthase 3)
- NPM1 (nucleophosmin 1)
- NR1H2 (nuclear receptor subfamily 1 group H member 2)
- NUP98 (nucleoporin 98 and 96 precursor)
- PAX3 (paired box 3)
- PAXIP1 (PAX interacting protein 1)
- PDGFRA (platelet derived growth factor receptor alpha)
- PI4K2B (phosphatidylinositol 4-kinase type 2 beta)
- PIK3C2G (phosphatidylinositol-4-phosphate 3-kinase catalytic subunit type 2 gamma)
- PIK3CA (phosphatidylinositol-4,5-bisphosphate 3-kinase catalytic subunit alpha)
- PIP5KL1 (phosphatidylinositol-4-phosphate 5-kinase like 1)
- PRKD3 (protein kinase D3)
- PRKDC (protein kinase, DNA-activated, catalytic subunit)
- PTK7 (protein tyrosine kinase 7 (inactive))
- RAP1GDS1 (Rap1 GTPase-GDP dissociation stimulator 1)
- RAPGEF2 (Rap guanine nucleotide exchange factor 2)
- RB1 (RB transcriptional corepressor 1)
- RBPJ (recombination signal binding protein for immunoglobulin kappa J region)
- RECQL4 (RecQ like helicase 4)
- RET (ret proto-oncogene)
- RPS6KA5 (ribosomal protein S6 kinase A5)
- SPEN (spen family transcriptional repressor)
- TEC (tec protein tyrosine kinase)
- TP53 (tumor protein p53)
- TP63 (tumor protein p63)
- TPR (translocated promoter region, nuclear basket protein)
- TRPS1 (transcriptional repressor GATA binding 1)
- TTN (titin)
- VEGFC (vascular endothelial growth factor C)
